DBF4
Homo sapiens, miEAA, miRTarBase mature

microRNAs (14):
- hsa-miR-1304-3p
- hsa-miR-24-3p
- hsa-miR-30a-5p
- hsa-miR-30b-5p
- hsa-miR-30c-5p
- hsa-miR-30d-5p
- hsa-miR-30e-5p
- hsa-miR-4284
- hsa-miR-4325
- hsa-miR-4772-3p
- hsa-miR-4793-3p
- hsa-miR-6890-3p
- hsa-miR-8057
- hsa-miR-98-5p
